Organism: Gallus gallus
Source: Gene Ontology annotations
Aspect: biological process
Evidence codes: IMP mutant phenotype

Genes annotated directly (2):
- IHH (indian hedgehog): involved in, IMP PMID:23928032
- PTHLH (parathyroid hormone like hormone): involved in, IMP PMID:23928032

GO term: regulation of growth plate cartilage chondrocyte proliferation
Any process that modulates the rate, frequency, or extent of the multiplication or reproduction of chondrocytes in a growing endochondral bone, resulting in the expansion of a cell population.
Identifier: GO:0003420
Parent terms: is a regulation of cell population proliferation
Regulates: regulates growth plate cartilage chondrocyte proliferation
